Organism: Homo sapiens
Source: DSigDB
Evidence: PubChem bioassay activity

Targets (4):
- AHR (aryl hydrocarbon receptor): AhR Potency (uM) 40.8562 uM
- CYP19A1 (cytochrome P450 family 19 subfamily A member 1)
- NR3C1 (nuclear receptor subfamily 3 group C member 1)
- PPARG (peroxisome proliferator activated receptor gamma)

Compound: fluvastatin
